# MP_ABNORMAL_CEREBELLAR_GRANULE_CELL_MIGRATION

Organism: Mus musculus
Source: MSigDB 2026.2.Mm, Mammalian Phenotype Ontology

any anomaly in the movement of cerebellar granule cell neurons from the germinal zone into the granule cell layer of the cerebellum along radial glia fibers during development of the cerebellar cortex

Members (13):
- Marveld1 (MARVEL (membrane-associating) domain containing 1)
- Cend1 (cell cycle exit and neuronal differentiation 1)
- Pomk (protein-O-mannose kinase)
- Gnpat (glyceronephosphate O-acyltransferase)
- Ass1 (argininosuccinate synthetase 1)
- Astn1 (astrotactin 1)
- Cadps2 (Ca2+-dependent activator protein for secretion 2)
- Kif14 (kinesin family member 14)
- Plxnb2 (plexin B2)
- Adgrg1 (adhesion G protein-coupled receptor G1)
- Apc2 (APC regulator of WNT signaling pathway 2)
- Sema4c (sema domain, immunoglobulin domain (Ig), transmembrane domain (TM) and short cytoplasmic domain, (semaphorin) 4C)
- Bicd2 (BICD cargo adaptor 2)

Exact source: MP:0009977
